# GOBP_INTRACELLULAR_SODIUM_ION_HOMEOSTASIS

Organism: Homo sapiens
Source: MSigDB 2026.2.Hs, GO biological process

intracellular sodium ion homeostasis

Members (28):
ATP4A, ATP1A3, ATP4B, ATP12A, TESC, ATP1A4, ATP1A2, SCNN1B, ATP1B3, CHP2, CHP1, SLC12A2, SCNN1A, SLC8A1, FXYD3, ATP1A1, FXYD5, ATP1B1, SLC9A3, FXYD1, TMPRSS3, FXYD7, SCNN1G, ATP1B2, FXYD4,
SLC9A1, SCNN1D, FXYD6

Exact source: GO:0006883
